Neurodegenerative Diseases
Mus musculus, miEAA, miRWalk Diseases mature

microRNAs (7):
- mmu-miR-23a-3p
- mmu-miR-135a-5p
- mmu-miR-23b-3p
- mmu-miR-206-3p
- mmu-miR-195a-5p
- mmu-miR-16-5p
- mmu-miR-20a-5p
